microRNA set: Commd7
Species: Mus musculus
Database: miEAA, miRTarBase mature

microRNAs (16):
- mmu-miR-1194
- mmu-miR-1195
- mmu-miR-1199-5p
- mmu-miR-24-3p
- mmu-miR-3082-3p
- mmu-miR-3089-5p
- mmu-miR-3106-5p
- mmu-miR-3471
- mmu-miR-3473d
- mmu-miR-466d-5p
- mmu-miR-466i-5p
- mmu-miR-466k
- mmu-miR-466l-5p
- mmu-miR-546
- mmu-miR-674-5p
- mmu-miR-875-3p
